hepatocyte differentiation
Homo sapiens, Gene Ontology annotations

The process in which a relatively unspecialized cell acquires the specialized features of a hepatocyte. A hepatocyte is specialized epithelial cell that is organized into interconnected plates called lobules, and is the main structural component of the liver.

Identifier: GO:0070365
Synonyms: liver cell differentiation
Parent terms: is a epithelial cell differentiation; part of liver development
Aspect: biological process
Evidence codes: IBA biological aspect of ancestor; IEA electronic annotation; IEP expression pattern; ISS sequence or structural similarity

Genes annotated directly (5):
- E2F8 (E2F transcription factor 8): involved in, ISS; IEA
- E2F7 (E2F transcription factor 7): involved in, ISS; IEA
- PROX1 (prospero homeobox 1): involved in, IEP PMID:15232737; IEA
- PCK1 (phosphoenolpyruvate carboxykinase 1): involved in, IBA
- PCK2 (phosphoenolpyruvate carboxykinase 2, mitochondrial): involved in, IBA

Genes annotated directly: involved in, IEA (5):
ITGA2, CPS1, FOXH1, CYP1A1, PROX2
